Organism: Sus scrofa
Source: Gene Ontology annotations
Aspect: biological process
Evidence codes: IBA biological aspect of ancestor; IEA electronic annotation; ISS sequence or structural similarity

Genes annotated directly (4):
- RHCG (Rh family C glycoprotein): involved in, IEA
- AQP1 (aquaporin 1): involved in, IBA; IEA; ISS
- RHBG (Rh family B glycoprotein): involved in, IEA
- RHAG (Rh associated glycoprotein): involved in, IEA

GO term: carbon dioxide transmembrane transport
The process in which carbon dioxide (CO2) is transported across a membrane.
Identifier: GO:0035378
Synonyms: carbon dioxide membrane transport
Parent terms: is a carbon dioxide transport; is a transmembrane transport
